# HNRNPK (human)

Organism: Homo sapiens
Source: Enrichr library TRANSFAC and JASPAR PWMs
Set type: genes with a predicted binding motif of a transcription factor near the promoter
Resource: http://jaspar.genereg.net/html/DOWNLOAD/

Genes (43):
TCL1B, KLF7, SPIN3, RANBP1, MOXD1, LRP12, SHD, ADGRB3, NRP2, EIF4E, FAM20A, ZFHX3, FOXA2, GAREM1, JRK, RBM24, SPN, INPP1, DOK5, ARL6IP6, FOXO3, FAM24B, CLK3, KDM3A, TMEM164,
UFSP1, PRPF40A, NCKAP5L, ARPP21, TRIM44, TRAPPC9, ID2, MLLT6, OSGIN1, MYO18B, SHISA5, SRC, TSC22D1, HCN2, WDR12, PFKFB4, IGF2BP3, ETS2
